Organism: Homo sapiens
Source: miEAA, miRTarBase mature

microRNAs (116):
hsa-miR-3689b-3p, hsa-miR-548t-5p, hsa-miR-182-3p, hsa-miR-6832-5p, hsa-miR-4728-5p, hsa-miR-19b-3p, hsa-miR-5193, hsa-miR-29b-1-5p, hsa-miR-4768-5p, hsa-miR-518f-3p, hsa-miR-412-3p, hsa-miR-152-5p, hsa-miR-3910, hsa-miR-7110-3p, hsa-miR-6809-3p, hsa-miR-3922-3p, hsa-miR-642a-5p, hsa-miR-6740-3p, hsa-miR-4516, hsa-miR-3120-5p, hsa-miR-20a-5p, hsa-miR-548an, hsa-miR-6883-5p, hsa-let-7c-5p, hsa-miR-186-3p,
hsa-miR-8073, hsa-miR-98-5p, hsa-miR-606, hsa-let-7b-5p, hsa-miR-7106-5p, hsa-miR-6744-3p, hsa-let-7d-5p, hsa-miR-4722-3p, hsa-miR-1976, hsa-miR-100-3p, hsa-miR-4310, hsa-miR-6758-5p, hsa-miR-93-5p, hsa-miR-3135a, hsa-miR-8082, hsa-miR-221-5p, hsa-miR-6799-5p, hsa-miR-4743-3p, hsa-miR-6824-3p, hsa-miR-6754-3p, hsa-miR-2114-3p, hsa-miR-3176, hsa-miR-3664-5p, hsa-miR-6892-3p, hsa-miR-30b-3p,
hsa-miR-2276-5p, hsa-miR-6779-5p, hsa-miR-6124, hsa-miR-518b, hsa-miR-519d-3p, hsa-miR-6817-3p, hsa-miR-6888-3p, hsa-miR-4753-3p, hsa-miR-4434, hsa-miR-4451, hsa-miR-4796-3p, hsa-miR-6778-5p, hsa-miR-518d-3p, hsa-miR-660-3p, hsa-miR-5681b, hsa-miR-6785-5p, hsa-miR-6747-3p, hsa-let-7g-5p, hsa-miR-615-3p, hsa-miR-6831-5p, hsa-let-7a-5p, hsa-miR-6856-5p, hsa-miR-27a-3p, hsa-miR-3689a-3p, hsa-miR-518e-3p,
hsa-miR-518c-3p, hsa-miR-183-5p, hsa-miR-548az-5p, hsa-miR-19a-3p, hsa-miR-4458, hsa-miR-4774-5p, hsa-miR-6778-3p, hsa-let-7i-5p, hsa-miR-496, hsa-miR-1273h-5p, hsa-miR-133a-5p, hsa-miR-6873-3p, hsa-miR-4500, hsa-miR-17-5p, hsa-miR-6727-3p, hsa-miR-7157-5p, hsa-miR-6764-3p, hsa-miR-323a-3p, hsa-miR-6837-3p, hsa-miR-6878-3p, hsa-miR-27b-3p, hsa-miR-4534, hsa-miR-150-5p, hsa-miR-1233-5p, hsa-miR-106b-5p,
hsa-miR-597-3p, hsa-let-7f-5p, hsa-miR-4496, hsa-miR-4531, hsa-let-7e-5p, hsa-miR-130b-5p, hsa-miR-6780a-5p, hsa-miR-4757-5p, hsa-miR-3927-3p, hsa-miR-518a-3p, hsa-miR-6504-3p, hsa-miR-20b-5p, hsa-miR-6833-3p, hsa-miR-5703, hsa-miR-3689c, hsa-miR-149-3p

microRNA set: PGM2L1
